Activated myeloid cell, Brain
Mus musculus, CellMarker 2.0

Papers: Human alpha-synuclein overexpressing MBP29 mice mimic functional and structural hallmarks of the cerebellar subtype of multiple system atrophy. Acta neuropathologica communications 2021 (PMID 33853667)
Tissue: Brain
Condition: normal

Marker genes (1):
- Cd68 (CD68 antigen): experiment (PMID 33853667)
